SOX5 (SRY-box transcription factor 5)
Homo sapiens, ChEA3 tissue library, liver

Content: genes co-expressed with the factor in samples of this tissue

Co-expressed genes (300):
ABCA6, PIK3C2G, A1CF, CFAP57, FAM47E, ABCA8, SORL1, ADRA1A, SLC10A5, SLC22A25, AL133247.3, TSHR, COX6B1P4, PSD3, RP11-400G3.5, GCNT1P3, RP11-959F10.6, RNF152, PDE3B, CTD-2265D6.2, SORBS2, RORA, ABCC9, FGD4, PUS10,
B4GALNT2, TENM1, ATOSA, FYTTD1P1, L3MBTL4, AKR1C5P, USF3, GYS2, ITPR2, NPM1P11, CACNB2, NFIA, AR, XYLB, CTC-281F24.3, MPDZ, AASS, SRD5A1, DPYD, EHBP1, LONP2, SF3A3P1, ARHGEF26, ASPA, KCTD9P4,
CPED1, ANKRD20A19P, ABCB11, CYP4V2, MAP3K2, UTS2B, WDR72, VWA8, ADGRA3, MYO1B, SLC1A2, EPB41L5, HLF, PPARGC1A, RGPD3, KLF12, ABCA9, ACOX1, COBLL1, HSP90B2P, SLC35D1, NDUFS1, PRSS48, IYD, NHLRC2,
CYP3A5, SLC41A2, PER3, RP11-925D8.3, MASP1, MTCYBP23, RP1-209B9.2, LPAL2, DMGDH, PROX1, F11, EHHADH, SAR1B, TPRG1, RAPH1, ACADSB, RP4-682C21.2, DBT, UBR3, CNTLN, CPS1, SLC2A2, NR3C2, TUT7, RP1-95L4.2,
RP11-272L13.4, GAS2, RPL7L1P10, NR5A2, MRPS36P4, F9, CCDC125, RANBP3L, RP11-108A14.2, DMD, ERVW-1, TUBE1, SLC38A4, NMNAT1P1, PIK3R1, PCCA, LARP1B, ACSM2A, CYP2C8, FYB2, XDH, AKR1C8, SPATA6L, CPEB3, RP1-76C18.1,
LPA, RLIMP1, NSUN6, MTND3P12, IQGAP2, MYO16, RPS4XP18, NUGGC, RPL31P20, YBX1P3, FRRS1, GHR, DIAPH2, EVI5, HSPE1P19, BLTP3B, LARP4, RGPD2, CYP7B1, DOP1A, QRSL1P1, CYP2C9, RP11-677N16.1, ARK2C, RPL18AP14,
LRP6, ADH6, PHLPP1, HNRNPA1P29, CDC14B, MTND4P19, TOM1L1, CAPS2, DLG2, CYP3A43, MTND5P32, NIP7P3, MTTP, TAPT1, RP11-397K18.1, RP11-484L7.2, CH17-472G23.4, C6, WWP1, MON2, FBXL4, PSMD8P1, AKAP6, AKR1B15, ACKR4,
MCC, NDUFA8P1, KCND3, ENTPD5, SEPSECS, NDUFB4P1, PLG, RAB5CP1, ACBD5, KYNU, KCNT2, BRD7P4, ZNF471, COLEC10, RP11-1060J15.3, NADK2, ATP11C, TAS2R62P, ADAM32, ZNF385B, RASGEF1B, ALDH6A1, KLKB1, LPIN2, RP11-575G13.3,
FMO4, PALM2AKAP2, RP4-631H13.6, PBLD, LDLRAD4, DPYS, AGMO, NCOA2, ADH1B, RP11-297K7.1, KMO, RP11-737O24.3, GPHN, SERBP1P6, CYP4A44P, MMUT, SLC25A13, ZNF280D, ILF2P1, PAH, XPNPEP3, FNIP2, RP11-311B14.1, SLCO1A2, RP1-92C4.1,
DHTKD1, CTD-2560C21.1, SLCO1B1, IL1RAP, FBXW11P1, AIG1P1, SLC23A2, RP11-404G16.2, BHMT2, HMCN1, MMAA, PDLIM1P4, FKBP1AP2, RP11-74M13.4, MTCO3P23, ZFP1, TMEM131L, ACSL1, SLC7A2, RP11-820K3.4, NR1H4, BCKDHB, RP11-666F17.2, CCNG1P1, SMIM14,
AZGP1P2, NDUFS5P1, ZBTB20, CHN2, SLC31A1, RP11-15J10.8, SEC24B, SRD5A2, ACADL, HOMER2, ACACB, APBA1, CYCSP38, GANC, RP1-37M3.8, BMP2KL, TIGD1, IGF1, TIMM9P1, RALGAPA2, ACSM2B, APOL6, CYP4F3, ARL2BPP7, RUNDC3B,
HSPA8P19, RP11-300D11.3, ADAMTSL3, FNDC9, GPAM, ACTR3C, F8, HMGB1P23, ABHD18, EXPH5, SETBP1, CPEB2, MTUS1, MICU3, CYP2C58P, EIF4E2P1, GLYATL1, PANK1, AC005336.4, GALR1, PTPN3, ITCH, RP11-400G3.3, OR7A5, ART4
